Compound: 6-CL-MLT
Species: Homo sapiens
Database: DGIdb

Targets (7):
- CYP1A2 (cytochrome P450 family 1 subfamily A member 2): DTC
- CYP2C19 (cytochrome P450 family 2 subfamily C member 19): DTC
- NFKB1 (nuclear factor kappa B subunit 1): DTC
- MTNR1A (melatonin receptor 1A): agonist; GuideToPharmacology
- CYP2C9 (cytochrome P450 family 2 subfamily C member 9): DTC
- MTNR1B (melatonin receptor 1B): agonist; GuideToPharmacology
- CYP3A4 (cytochrome P450 family 3 subfamily A member 4): DTC
